# tRNA pseudouridine synthesis

Organism: Arabidopsis thaliana
Source: Gene Ontology annotations
Aspect: biological process
Evidence codes: IBA biological aspect of ancestor; IEA electronic annotation

The intramolecular conversion of uridine to pseudouridine in a tRNA molecule.

Genes annotated directly (4):
- AT1G20410 (Pseudouridine synthase family protein): involved in, IBA; IEA
- AT1G76120 (Pseudouridine synthase family protein): involved in, IEA; IBA
- AT2G30320 (Pseudouridine synthase family protein): involved in, IEA; IBA
- AT5G35400 (Pseudouridine synthase family protein): involved in, IBA

Identifier: GO:0031119
Parent terms: is a pseudouridine synthesis; is a tRNA modification
